Organism: Macaca mulatta
Source: Gene Ontology annotations
Aspect: biological process
Further genes annotated only to more specific terms: 574
Evidence codes: IBA biological aspect of ancestor; IEA electronic annotation; ISS sequence or structural similarity

Genes annotated directly (2):
- SLC22A6 (solute carrier family 22 member 6): involved in, IEA; ISS
- ABCG2 (ATP binding cassette subfamily G member 2): involved in, ISS

Genes annotated directly: involved in, IEA (476):
A0A1D5QXE5 ABCA1 ABCA12 ABCA13 ABCA2 ABCA3 ABCA4 ABCA5 ABCA6 ABCA7 ABCA8 ABCA9 ABCB1 ABCB10 ABCB4 ABCB6 ABCC1 ABCC9 ABCD1 ABCD2 ABCD3 ABCD4 AQP1 AQP10 AQP11
AQP12 AQP2 AQP3 AQP4 AQP5 AQP6 AQP7 AQP8 AQP9 ATG9A ATP13A2 ATP13A3 ATP13A4 ATP8B1 BAK1 BAX BCL2 BCL2A1 BCL2L1 BCL2L10 BEST1 BEST3 BGLAP BOK CACNA1A
CACNA1B CACNA1C CACNA1D CACNA1E CACNA1F CACNA1G CACNA1H CACNA1I CACNA1S CATSPER1 CATSPER2 CATSPER3 CATSPER4 CDH17 CFTR CLCN1 CLCN2 CLCN3 CLCN4 CLCN5 CLCN6 CLCN7 CLCNKB CNGA1 CNGA2
CNGA3 CNGA4 CNGB3 CNNM1 CNNM2 CNNM3 CNNM4 CYB561A3 CYB561D1 CYB561D2 CYBRD1 FLVCR1 FLVCR2 GJA1 GJA10 GJA3 GJA4 GJA8 GJB1 GJB2 GJB3 GJB4 GJB5 GJB6 GJC1
GJC2 GJC3 GJD2 GJD4 GPR155 GSDME HCN1 HCN2 HCN3 HCN4 HTR3A HTR3B HTR3C HTR3E HVCN1 ITPR1 ITPR2 ITPR3 KCNA1 KCNA10 KCNA2 KCNA3 KCNA4 KCNA5 KCNA6
KCNA7 KCNAB1 KCNAB2 KCNB1 KCNB2 KCNC1 KCNC2 KCNC3 KCNC4 KCND1 KCND2 KCND3 KCNF1 KCNG1 KCNG2 KCNG3 KCNG4 KCNH1 KCNH2 KCNH3 KCNH4 KCNH5 KCNH6 KCNH7 KCNH8
KCNMA1 KCNQ1 KCNQ2 KCNQ3 KCNQ4 KCNQ5 KCNS1 KCNS2 KCNS3 KCNU1 KCNV1 KCNV2 LOC114669760 LOC114675515 LOC695041 LOC703259 LOC713572 LOC715795 LOC719811 LRP6 LRRC8C LRRC8D MCL1 MCU MFSD1
MFSD12 MFSD8 MIF MINDY4 MIP MPV17 NALCN OCA2 P2RX3 PANX1 PANX2 PANX3 PKD2 PKD2L1 PSMB8 RALBP1 RHAG RYR1 RYR2 RYR3 SCN10A SCN11A SCN1A SCN2A SCN3A
SCN4A SCN5A SCN8A SCN9A SFXN1 SFXN2 SFXN3 SFXN4 SFXN5 SLC12A1 SLC12A2 SLC12A3 SLC12A4 SLC12A5 SLC12A6 SLC12A7 SLC12A8 SLC12A9 SLC13A1 SLC13A2 SLC13A3 SLC15A1 SLC15A2 SLC15A3 SLC15A4
SLC16A1 SLC16A10 SLC16A11 SLC16A12 SLC16A13 SLC16A14 SLC16A2 SLC16A3 SLC16A4 SLC16A5 SLC16A6 SLC16A7 SLC16A8 SLC16A9 SLC17A1 SLC17A2 SLC17A3 SLC17A4 SLC17A5 SLC17A6 SLC17A7 SLC17A8 SLC17A9 SLC18A1 SLC18A2
SLC18A3 SLC18B1 SLC1A1 SLC1A2 SLC1A3 SLC1A4 SLC1A5 SLC1A6 SLC20A1 SLC20A2 SLC22A16 SLC22A4 SLC22A5 SLC23A1 SLC23A2 SLC23A3 SLC24A1 SLC24A2 SLC24A3 SLC24A4 SLC24A5 SLC25A1 SLC25A10 SLC25A11 SLC25A12
SLC25A13 SLC25A14 SLC25A15 SLC25A16 SLC25A17 SLC25A18 SLC25A19 SLC25A21 SLC25A22 SLC25A23 SLC25A24 SLC25A25 SLC25A26 SLC25A27 SLC25A29 SLC25A30 SLC25A31 SLC25A36 SLC25A39 SLC25A4 SLC25A40 SLC25A41 SLC25A42 SLC25A43 SLC25A44
SLC25A45 SLC25A48 SLC25A5 SLC26A1 SLC26A10 SLC26A11 SLC26A2 SLC26A3 SLC26A4 SLC26A5 SLC26A6 SLC26A7 SLC26A8 SLC26A9 SLC29A4 SLC2A1 SLC2A10 SLC2A11 SLC2A12 SLC2A2 SLC2A3 SLC2A4 SLC2A5 SLC2A7 SLC2A8
SLC2A9 SLC30A1 SLC30A10 SLC30A2 SLC30A3 SLC30A4 SLC30A5 SLC30A6 SLC30A7 SLC30A8 SLC30A9 SLC35B1 SLC35B4 SLC35F1 SLC35F2 SLC35F6 SLC37A1 SLC37A2 SLC37A3 SLC37A4 SLC39A1 SLC39A10 SLC39A11 SLC39A12 SLC39A13
SLC39A14 SLC39A2 SLC39A3 SLC39A4 SLC39A5 SLC39A6 SLC39A7 SLC39A8 SLC39A9 SLC40A1 SLC41A1 SLC41A2 SLC41A3 SLC43A1 SLC43A2 SLC44A4 SLC45A1 SLC45A2 SLC45A3 SLC45A4 SLC46A3 SLC47A2 SLC49A3 SLC4A3 SLC51A
SLC51B SLC5A1 SLC5A10 SLC5A11 SLC5A12 SLC5A2 SLC5A3 SLC5A4 SLC5A5 SLC5A6 SLC5A7 SLC5A8 SLC5A9 SLC60A1 SLC67A1 SLC67A2 SLC6A2 SLC71A1 SLC71A2 SLC75A1 SLC7A1 SLC7A10 SLC7A11 SLC7A13 SLC7A14
SLC7A2 SLC7A3 SLC7A4 SLC7A5 SLC7A6 SLC7A7 SLC7A8 SLC7A9 SLC8A1 SLC8A2 SLC8A3 SLC8B1 SLC9A1 SLC9A2 SLC9A3 SLC9A4 SLC9A5 SLC9A6 SLC9A7 SLC9A8 SLC9A9 SLC9C1 SLC9C2 SLC9D1 SLCO1A2
SLCO1B1 SLCO1B3 SLCO1C1 SLCO2A1 SLCO2B1 SLCO3A1 SLCO4A1 SLCO4C1 SLCO5A1 SLCO6A1 SPNS1 SPNS2 SPNS3 SV2A SV2B SV2C SVOP TAP1 TAP2 TMEM184A TMEM184C TMEM266 TOMM40 TOMM40L TPCN1
TPCN2 TRPA1 TRPC4 TRPC5 TRPM1 TRPM2 TRPM3 TRPM4 TRPM5 TRPM6 TRPM7 TRPM8 TRPV1 TRPV2 TRPV4 TRPV5 TRPV6 UCP1 UCP2 UCP3 VDAC1 VDAC2 VDAC3 WARS1 WBP1L
ZNF319

Genes annotated directly: involved in, IEA; IBA (35):
- ABCB7 (ATP binding cassette subfamily B member 7)
- ABCB8 (ATP binding cassette subfamily B member 8)
- ABCB9 (ATP binding cassette subfamily B member 9)
- ABCC10 (ATP binding cassette subfamily C member 10)
- ABCC3 (ATP binding cassette subfamily C member 3)
- ABCC4 (ATP binding cassette subfamily C member 4)
- ABCC5 (ATP binding cassette subfamily C member 5)
- ABCC8 (ATP binding cassette subfamily C member 8)
- ABCG1 (ATP binding cassette subfamily G member 1)
- ABCG8 (ATP binding cassette subfamily G member 8)
- ATP13A1 (ATPase 13A1)
- MAMU-DOB (major histocompatibility complex, class II, DO beta)
- MFSD2A (MFSD2 lysolipid transporter A, lysophospholipid)
- SLC13A5 (solute carrier family 13 member 5)
- SLC22A12 (solute carrier family 22 member 12)
- SLC22A17 (solute carrier family 22 member 17)
- SLC22A2 (solute carrier family 22 member 2)
- SLC22A23 (solute carrier family 22 member 23)
- SLC22A3 (solute carrier family 22 member 3)
- SLC22A31 (solute carrier family 22 member 31)
- SLC25A32 (solute carrier family 25 member 32)
- SLC2A13 (solute carrier family 2 member 13)
- SLC2A6 (solute carrier family 2 member 6)
- SLC35A3 (solute carrier family 35 member A3)
- SLC44A1 (solute carrier family 44 member 1)
- SLC44A2 (solute carrier family 44 member 2)
- SLC46A1 (solute carrier family 46 member 1)
- SLC46A2 (solute carrier family 46 member 2)
- SLC4A10 (solute carrier family 4 member 10)
- SLC4A11 (solute carrier family 4 member 11)
- SLC4A2 (solute carrier family 4 member 2)
- SLC4A4 (solute carrier family 4 member 4)
- SLC4A5 (solute carrier family 4 member 5)
- SLC4A8 (solute carrier family 4 member 8)
- SLC9B1 (solute carrier family 9 member B1)

Genes annotated directly: involved in, IBA; IEA (25):
- ABCB11 (ATP binding cassette subfamily B member 11)
- ABCB5 (ATP binding cassette subfamily B member 5)
- ABCC11 (ATP binding cassette subfamily C member 11)
- ABCC12 (ATP binding cassette subfamily C member 12)
- ABCC13 (ATP binding cassette subfamily C member 13)
- ABCC2 (ATP binding cassette subfamily C member 2)
- ABCC6 (ATP binding cassette subfamily C member 6)
- ABCG4 (ATP binding cassette subfamily G member 4)
- SLC13A4 (solute carrier family 13 member 4)
- SLC15A5 (solute carrier family 15 member 5)
- SLC19A2 (solute carrier family 19 member 2)
- SLC22A1 (solute carrier family 22 member 1)
- SLC22A13 (solute carrier family 22 member 13)
- SLC22A14 (solute carrier family 22 member 14)
- SLC22A15 (solute carrier family 22 member 15)
- SLC22A7 (solute carrier family 22 member 7)
- SLC22A8 (solute carrier family 22 member 8)
- SLC35B2 (solute carrier family 35 member B2)
- SLC35B3 (solute carrier family 35 member B3)
- SLC44A3 (solute carrier family 44 member 3)
- SLC44A5 (solute carrier family 44 member 5)
- SLC47A1 (solute carrier family 47 member 1)
- SLC4A7 (solute carrier family 4 member 7)
- SLC9B2 (solute carrier family 9 member B2)
- SVOPL (SVOP like)

Genes annotated directly: involved in, IBA (12):
MFSD2B, SLC35E4, SLC35E2, SLC35A5, SLC35D3, ABCG5, SLC35E1, SLC4A9, SLC35E3, SLC4A1, SLC19A3, SLC35A4

GO term: transmembrane transport
The process in which a solute is transported across a lipid bilayer, from one side of a membrane to the other.
Identifier: GO:0055085
Synonyms: membrane transport
Parent terms: is a transport; is a cellular process
Child terms with annotated genes: sulfite transmembrane transport (1); amino acid transmembrane transport (82); xenobiotic transmembrane transport (10); nitrate transmembrane transport (3); nucleotide-sugar transmembrane transport (12); polyol transmembrane transport (7); carbohydrate transmembrane transport (37); monoatomic ion transmembrane transport (707); vacuolar transmembrane transport (13); carbon dioxide transmembrane transport (4); phosphate ion transmembrane transport (13); vitamin transmembrane transport (17); oligopeptide transmembrane transport (9); RNA import into mitochondrion (7); alkanesulfonate transmembrane transport (3); sodium-independent organic anion transport (12); azole transmembrane transport (13); xenobiotic export from cell (9); cytosol to endoplasmic reticulum transport (6); sodium-dependent organic cation transport (1); protein transmembrane transport (55); urea transmembrane transport (6); ammonium transmembrane transport (7); methylammonium transmembrane transport (1); purine-containing compound transmembrane transport (30); pyrimidine-containing compound transmembrane transport (14); hydrogen peroxide transmembrane transport (2); plasma membrane selenite transport (1); import across plasma membrane (145); export across plasma membrane (45); cytosol to Golgi apparatus transport (4); nucleoside transmembrane transport (8); nucleotide transmembrane transport (22); S-adenosyl-L-methionine transmembrane transport (1); polyamine transmembrane transport (6); sulfate transmembrane transport (14); carnitine transmembrane transport (8); O-acyl-L-carnitine transmembrane transport (2); carboxylic acid transmembrane transport (115); mitochondrial transmembrane transport (47)
